Curated Gene Ontology annotations of one organism
Evidence codes: IDA direct assay

galactose binding (molecular function, GO:0005534)
- A7UNK4 (Alpha-galactosyl-binding lectin): enables, IDA PMID:17904093

Organism: Lyophyllum decastes
